GO term: male meiosis I
Species: Xenopus tropicalis
Database: Gene Ontology annotations
Description: A cell cycle process comprising the steps by which a cell progresses through male meiosis I, the first meiotic division in the male germline.
Identifier: GO:0007141
Synonyms: male meiosis I nuclear division
Parent terms: is a meiosis I; is a male meiotic nuclear division
Aspect: biological process
Evidence codes: IBA biological aspect of ancestor

Genes annotated directly: involved in, IBA (4):
LOC100488959, LOC100496184, meioc.2, trmt9bl
